# Unc13c Astrocytes, Hippocampus

Organism: Homo sapiens
Source: ScType database
Tissue: Hippocampus

Expressed markers (19):
- ACOT11 (acyl-CoA thioesterase 11)
- ACSBG1 (acyl-CoA synthetase bubblegum family member 1)
- AQP4 (aquaporin 4)
- BMPR1B (bone morphogenetic protein receptor type 1B)
- EZR (ezrin)
- F3 (coagulation factor III, tissue factor)
- FAM20A (FAM20A golgi associated secretory pathway pseudokinase)
- FGFR3 (fibroblast growth factor receptor 3)
- GLI3 (GLI family zinc finger 3)
- GRIN2C (glutamate ionotropic receptor NMDA type subunit 2C)
- NWD1 (NACHT and WD repeat domain containing 1)
- PHKG1 (phosphorylase kinase catalytic subunit gamma 1)
- PRDM16 (PR/SET domain 16)
- RORB (RAR related orphan receptor B)
- SLC39A12 (solute carrier family 39 member 12)
- SLC6A11 (solute carrier family 6 member 11)
- SOX9 (SRY-box transcription factor 9)
- ST3GAL4 (ST3 beta-galactoside alpha-2,3-sialyltransferase 4)
- UNC13B (unc-13 homolog B)
